Relations of Homo sapiens RAD9B in MSigDB transcription factor motif sets, through Pathway Commons

RAD9B has its expression controlled by GATA3; PCBP1; SP1.